Organism: Homo sapiens
Source: miEAA, miRPathDB GO Biological process mature

microRNAs (49):
- hsa-miR-1-3p
- hsa-miR-10b-5p
- hsa-miR-125b-5p
- hsa-miR-126-3p
- hsa-miR-155-5p
- hsa-miR-15a-5p
- hsa-miR-195-5p
- hsa-miR-199a-3p
- hsa-miR-199a-5p
- hsa-miR-19a-3p
- hsa-miR-200a-3p
- hsa-miR-200c-3p
- hsa-miR-203a-3p
- hsa-miR-205-5p
- hsa-miR-21-5p
- hsa-miR-212-3p
- hsa-miR-218-5p
- hsa-miR-223-3p
- hsa-miR-26a-5p
- hsa-miR-27a-3p
- hsa-miR-29b-3p
- hsa-miR-30a-5p
- hsa-miR-30b-5p
- hsa-miR-30c-5p
- hsa-miR-30d-5p
- hsa-miR-30e-5p
- hsa-miR-342-5p
- hsa-miR-34a-3p
- hsa-miR-34a-5p
- hsa-miR-34c-5p
- hsa-miR-421
- hsa-miR-424-5p
- hsa-miR-4664-5p
- hsa-miR-4675
- hsa-miR-4741
- hsa-miR-543
- hsa-miR-548ac
- hsa-miR-548bb-3p
- hsa-miR-548d-3p
- hsa-miR-548h-3p
- hsa-miR-548z
- hsa-miR-5587-3p
- hsa-miR-615-3p
- hsa-miR-663a
- hsa-miR-664a-3p
- hsa-miR-6789-5p
- hsa-miR-744-5p
- hsa-miR-892b
- hsa-miR-92a-3p

microRNA set: regulation of chromatin organization
